# IS Elements-1 iModulon

Organism: Escherichia coli K-12 MG1655
Source: iModulonDB, dataset precise1k
Method: independent component analysis of an RNA expression compendium
Expression variance explained: 0.41%

Member genes:
- insH-1 (b0259): CP4-6 prophage; IS5 transposase and trans-activator [Replication, recombination and repair]
- insA-3 (b0275): IS1 protein InsA [Replication, recombination and repair]
- insF-2 (b0372): IS3 element protein InsF [Replication, recombination and repair]
- insE-2 (b0373): IS3 element protein InsE [Replication, recombination and repair]
- insH-2 (b0552): DLP12 prophage; IS5 transposase and trans-activator [Replication, recombination and repair]
- insH-3 (b0656): IS5 transposase and trans-activator [Replication, recombination and repair]
- ymcE (b0991): protein YmcE [Function unknown]
- insF-4 (b1026): IS3 element protein InsF [Replication, recombination and repair]
- insE-4 (b1027): IS3 element protein InsE [Replication, recombination and repair]
- pinR (b1374): Rac prophage; putative site-specific recombinase [Replication, recombination and repair]
- ynaE (b1375): Rac prophage; uncharacterized protein YnaE [Transcription]
- insD-2 (b1402): IS2 insertion element protein InsB [Replication, recombination and repair]
- insC-2 (b1403): IS2 insertion element repressor InsA [Replication, recombination and repair]
- insH-6 (b1994): CP4-44 prophage; IS5 transposase and trans-activator [Replication, recombination and repair]
- insD-3 (b1996): CP4-44 prophage; IS2 insertion element protein InsB [Replication, recombination and repair]
- insC-3 (b1997): CP4-44 prophage; IS2 insertion element repressor InsA [Replication, recombination and repair]
- insH-7 (b2030): IS5 transposase and trans-activator [Replication, recombination and repair]
- insH-8 (b2192): IS5 transposase and trans-activator [Replication, recombination and repair]
- insD-4 (b2860): IS2 insertion element protein InsB [Replication, recombination and repair]
- insC-4 (b2861): IS2 insertion element repressor InsA [Replication, recombination and repair]
- insH-10 (b3218): IS5 transposase and trans-activator [Replication, recombination and repair]
- insH-11 (b3505): IS5 transposase and trans-activator [Replication, recombination and repair]
- insI-3 (b4284): KpLE2 phage-like element; IS30 transposase [Replication, recombination and repair]
- yohO (b4542): UPF0387 family protein YohO

Function: Unknown
Category: Uncharacterized
